# Cellular Metachromasia

Organism: Homo sapiens
Source: Harmonizome dataset DisGeNET Gene-Phenotype Associations
Set type: phenotype
Association: gene-phenotype associations curated from genetic association studies
Measurement: genetic association by data aggregation from genome-wide association and other genetic association studies

Metachromasia (also known as metachromacy) is a characteristic color change which certain aniline dyes exhibit when bound to particular substances or when concentrated in solution. For example, the basic dye toluidine blue becomes distinctly pink when bound to cartilage matrix. In the sense used here, the metachromasia refers to a change in color not observed with normal tissues, anomalous staining with the cationic dyes toluidine blue O and Alcian blue resulting from excessive amounts of the polyanionic glycosaminoglycans. (Human Phenotype Ontology, HP_0003653)

Genes (2):
- GNS (glucosamine (N-acetyl)-6-sulfatase)
- HGSNAT (heparan-alpha-glucosaminide N-acetyltransferase)

Link: https://www.disgenet.org/browser/0/1/0/C4025583
